cell proliferation in forebrain (GO:0021846)
Danio rerio, FishEnrichr library GO Biological Process GeneRIF Predicted zscore

Set type: genes predicted for the term from their co-expression with genes already linked to it

Genes (93):
- abcc6a (ATP binding cassette subfamily C member 6a)
- foxc1b (forkhead box C1b)
- col18a1a (collagen type XVIII alpha 1 chain a)
- il4r.1 (interleukin 4 receptor, tandem duplicate 1)
- fzd7a (frizzled class receptor 7a)
- krt8 (keratin 8)
- enpp1 (ectonucleotide pyrophosphatase/phosphodiesterase 1)
- myf5 (myogenic factor 5)
- creb3l2 (cAMP responsive element binding protein 3 like 2)
- rpl22 (ribosomal protein L22)
- pdgfrb (platelet-derived growth factor receptor, beta polypeptide)
- meox1 (mesenchyme homeobox 1)
- socs3a (suppressor of cytokine signaling 3a)
- egr1 (early growth response 1)
- tfap2a (transcription factor AP-2 alpha)
- gbx2 (gastrulation brain homeobox 2)
- plod1a (procollagen-lysine, 2-oxoglutarate 5-dioxygenase 1a)
- pard6gb (par-6 family cell polarity regulator gamma b)
- cemip2 (cell migration inducing hyaluronidase 2)
- hapln1a (hyaluronan and proteoglycan link protein 1a)
- sulf1 (sulfatase 1)
- rpl36 (ribosomal protein L36)
- net1 (neuroepithelial cell transforming 1)
- jam3b (junctional adhesion molecule 3b)
- tp63 (tumor protein p63)
- igfbp3 (insulin like growth factor binding protein 3)
- entpd1 (ectonucleoside triphosphate diphosphohydrolase 1)
- crabp2a (cellular retinoic acid binding protein 2, a)
- amotl2a (angiomotin like 2a)
- ihhb (Indian hedgehog signaling molecule b)
- mafba (MAF bZIP transcription factor Ba)
- fosl2 (FOS like 2, AP-1 transcription factor subunit)
- lamb1a (laminin subunit beta 1a)
- pitx3 (paired-like homeodomain 3)
- gna12a (G protein subunit alpha 12a)
- nog1 (noggin 1)
- sdc2 (syndecan 2)
- il6st (interleukin 6 cytokine family signal transduce)
- cdx4 (caudal type homeobox 4)
- ybx1 (Y box binding protein 1)
- tnfrsf1a (tumor necrosis factor receptor superfamily, member 1a)
- serpinh1b (serpin peptidase inhibitor, clade H (heat shock protein 47), member 1b)
- wls (Wnt ligand secretion mediator)
- col9a1b (collagen, type IX, alpha 1b)
- cav1 (caveolin 1)
- alcamb (activated leukocyte cell adhesion molecule b)
- her8a (hairy-related 8a)
- sec31a (SEC31 homolog A, COPII coat complex component)
- shhb (sonic hedgehog signaling molecule b)
- wnt5b (wingless-type MMTV integration site family, member 5b)
- spry4 (sprouty homolog 4 (Drosophila))
- sparc (secreted protein, acidic, cysteine-rich (osteonectin))
- klf6a (KLF transcription factor 6a)
- fezf2 (FEZ family zinc finger 2)
- mdka (midkine a)
- tfap2c (transcription factor AP-2 gamma (activating enhancer binding protein 2 gamma))
- ifi30a (IFI30 lysosomal thiol reductase a)
- hes1 (hes family bHLH transcription factor 1)
- smad1 (SMAD family member 1)
- egfra (epidermal growth factor receptor a (erythroblastic leukemia viral (v-erb-b) oncogene homolog, avian))
- smo (smoothened, frizzled class receptor)
- cyp26c1 (cytochrome P450 family 26 subfamily C member 1)
- nkx2.7 (NK2 transcription factor related 7)
- six3b (SIX homeobox 3b)
- notch3 (notch receptor 3)
- fzd2 (frizzled class receptor 2)
- gli2a (GLI family zinc finger 2a)
- acvrl1 (activin A receptor like type 1)
- frem1b (Fras1 related extracellular matrix 1b)
- inppl1a (inositol polyphosphate phosphatase like 1a)
- mmp14b (matrix metallopeptidase 14b (membrane-inserted))
- fgfr2 (fibroblast growth factor receptor 2)
- fn1a (fibronectin 1a)
- dlx3b (distal-less homeobox 3b)
- cd2ap (CD2 associated protein)
- dusp6 (dual specificity phosphatase 6)
- piezo1 (piezo type mechanosensitive ion channel component 1 (Er blood group))
- cdh2 (cadherin 2, type 1, N-cadherin (neuronal))
- naca (nascent polypeptide associated complex subunit alpha)
- ackr3b (atypical chemokine receptor 3b)
- entpd5a (ectonucleoside triphosphate diphosphohydrolase 5a)
- rasl11b (RAS-like, family 11, member B)
- egf (epidermal growth factor)
- jdp2b (Jun dimerization protein 2b)
- slit3 (slit homolog 3 (Drosophila))
- hoxb1a (homeobox B1a)
- bmp3 (bone morphogenetic protein 3)
- ewsr1a (EWS RNA binding protein 1a)
- ccdc80 (coiled-coil domain containing 80)
- selenon (selenoprotein N)
- hspg2 (heparan sulfate proteoglycan 2)
- zeb1b (zinc finger E-box binding homeobox 1b)
- pdlim5a (PDZ and LIM domain 5a)
